Bone marrow_CT2_early Megakaryocyte
Homo sapiens, Harmonizome dataset HuBMAP ASCT+B Annotations

Link: http://purl.obolibrary.org/obo/CL_0000553
Set type: cell type
Association: gene-cell type associations from curated genetic association studies
Measurement: association by various assays and literature curation

Genes (7):
- CAVIN2 (caveolae associated protein 2)
- FCER1A (Fc epsilon receptor Ia)
- GATA2 (GATA binding protein 2)
- ITGB3 (integrin subunit beta 3)
- PDLIM1 (PDZ and LIM domain 1)
- PF4 (platelet factor 4)
- PLEK (pleckstrin)
